pore complex assembly
Homo sapiens, Gene Ontology annotations

The aggregation, arrangement and bonding together of a set of components to form a pore complex. A pore complex is a small opening in a membrane that allows the passage of liquids and/or gases.

Identifier: GO:0046931
Synonyms: pore biosynthesis; pore formation
Parent terms: is a protein-containing complex assembly
Child terms with annotated genes: nuclear pore complex assembly (10)
Aspect: biological process
Evidence codes: IBA biological aspect of ancestor; IDA direct assay; IEA electronic annotation; IMP mutant phenotype; ISS sequence or structural similarity

Genes annotated directly (9):
- ADAM10 (ADAM metallopeptidase domain 10): involved in, IMP PMID:30463011; IEA
- AFDN (afadin, adherens junction formation factor): involved in, IMP PMID:30463011
- ANO6 (anoctamin 6): involved in, IMP PMID:25651887
- BAD (BCL2 associated agonist of cell death): involved in, IDA PMID:19667065; IDA PMID:21081150
- GSDMD (gasdermin D): involved in, ISS; IEA
- P2RX7 (purinergic receptor P2X 7): involved in, IMP (has input ANO6) PMID:25651887; IDA PMID:9038151; IEA
- PDZD11 (PDZ domain containing 11): involved in, IMP PMID:30463011; IBA; IEA
- PLEKHA7 (pleckstrin homology domain containing A7): involved in, IMP PMID:30463011; IBA; IEA
- TSPAN33 (tetraspanin 33): involved in, IMP PMID:30463011; IEA

Further genes annotated to more specific terms (10):
AHCTF1, FXR1, NDC1, NUP107, NUP153, NUP205, NUP93, NUP98, RTN4, TMEM170A
